TCEAL8 (Homo sapiens): relations recorded in curated interaction databases

TCEAL8 interacts with ANXA2 (BioGRID) [PMID 33961781]; APP (BioGRID) [PMID 21832049]; CALM1 (BioGRID) [PMID 33961781]; CALM2 (BioGRID) [PMID 33961781]; CALM3 (BioGRID) [PMID 33961781]; CALML3 (BioGRID) [PMID 33961781]; CCDC24 (IntAct/BioGRID) [PMID 32296183]; CD209 (IntAct/BioGRID) [PMID 32296183]; COMMD1 (IntAct/BioGRID) [PMID 32296183]; ELAVL1 (BioGRID) [PMID 19322201]; GRB2 (IntAct/BioGRID) [PMID 18230642, 18624398]; GRN (IntAct) [PMID 32814053]; HSPB1 (IntAct) [PMID 32814053]; KIF1B (IntAct) [PMID 32814053]; KRT31 (BioGRID) [PMID 33961781]; MAGEA4 (BioGRID) [PMID 33961781]; MAGEA9 (BioGRID) [PMID 33961781]; MAGEA9B (BioGRID) [PMID 33961781]; NPEPPS (BioGRID) [PMID 33961781]; NXF1 (BioGRID) [PMID 22658674]; RNF11 (IntAct) [PMID 32814053]; S100A2 (BioGRID) [PMID 33961781]; S100P (BioGRID) [PMID 33961781]; SPRED1 (IntAct) [PMID 32814053]; WFS1 (IntAct) [PMID 32814053].
TCEAL8 interacts with YARS1 (IntAct) [PMID 32814053].